GO term: iridophore differentiation
Species: Danio rerio
Database: Gene Ontology annotations
Description: The process in which a relatively unspecialized cell acquires the specialized features of an iridophore. Iridophores are pigment cells derived from the neural crest. They contain guanidine or other purine crystals deposited in stacks called reflecting platets or iridisomes. This gives them a silver, gold, or iridescent appearance.
Identifier: GO:0050935
Synonyms: iridophore cell differentiation
Parent terms: is a pigment cell differentiation
Aspect: biological process
Evidence codes: IMP mutant phenotype

Genes annotated directly (12):
- smarce1 (SWI/SNF related BAF chromatin remodeling complex subunit E1): acts upstream of or within, IMP PMID:36895044
- alkal2b (ALK and LTK ligand 2b): acts upstream of or within, IMP PMID:29078341; IMP PMID:29317532
- mpv17 (mitochondrial inner membrane protein MPV17): acts upstream of or within, IMP PMID:28760346
- tyr (tyrosinase): acts upstream of or within, IMP PMID:24330346
- med12 (mediator complex subunit 12): acts upstream of or within, IMP PMID:16712834
- ednrba (endothelin receptor type Ba): acts upstream of or within, IMP PMID:23821036
- tfap2a (transcription factor AP-2 alpha): acts upstream of or within, IMP PMID:14699580; IMP PMID:14985255
- oca2 (oculocutaneous albinism II): acts upstream of or within, IMP PMID:24330346
- ltk (leukocyte receptor tyrosine kinase): acts upstream of or within, IMP PMID:23737760; IMP PMID:23821036; IMP PMID:25535837; IMP PMID:29078341; 1 more | involved in, IMP PMID:18369445
- alkal1 (ALK and LTK ligand 1): acts upstream of or within, IMP PMID:29317532
- alkal2a (ALK and LTK ligand 2a): acts upstream of or within, IMP PMID:29078341; IMP PMID:29317532
- foxd3 (forkhead box D3): acts upstream of or within, IMP PMID:16364284
